Organism: Homo sapiens
Source: ChEA3 tissue library, heart
Content: genes co-expressed with the factor in samples of this tissue

Co-expressed genes (300):
COX7BP2, OR5BT1P, AC098826.5, RP11-656G20.1, CTD-2104P17.1, GS1-600G8.4, AC073464.7, RP11-702H23.2, RP11-680E19.1, CLEC20A, RP5-875O13.7, AC005838.2, RP11-294C11.3, CDRT15P1, RP11-464D20.2, RP11-74M13.5, LDC1P, UBE2L4, HMGN2P20, UBE2Q2P11, CLDN34, AC005255.3, RP11-294C11.11, CEACAM20, RP11-100G15.10,
OR6E1P, RP11-741G21.1, RP11-119H12.5, RP11-404P21.9, AC092798.2, RSU1P2, RPS10P14, RPL23AP74, TPTE2, SFTA2, RFPL1, RP11-146E13.5, OR14A2, HMGN2P38, IGHE, WHR1B, RP11-77K12.5, NBPF5P, CTD-2134P3.2, AC025263.3, XXBAC-BPG32J3.20, OR6M3P, AC114737.3, AKAP17BP, LGALS9B,
KRT18P7, RP11-506B6.7, AC007272.3, PTPRVP, TMED11P, RPL23AP69, HOXA3, LA16C-60H5.7, YWHAEP7, AC007228.8, NBPF4, HMGB3P20, OR2A42, LYPD8, CSAG2, AC006548.19, RP11-98L12.2, FAM238B, RP11-686G8.1, ANTXRLP1, IMPA1P1, SLC6A21P, TSGA13, CTC-459F4.6, IGKJ1,
NCOR1P1, ZNF705EP, TRPM5, UGT2B27P, KRT8P47, RP11-342A23.1, RP11-6B6.3, ZP3RP, PTP4A1P6, ALDH3A1, FDPSP7, RP11-15B24.5, RP11-645C24.4, RP11-613H2.1, NKX2-1, SKOR1, TRIM26BP, NUS1P2, KRT18P34, OFD1P6Y, RP11-807E13.2, ENPP7P7, RP4-803A2.2, UGT2A3, CTD-2649C14.1,
SLC25A24P1, OR4N2, LMO7DN, RP11-478C6.2, TRGV2, TRBV27, HOXA4, HSD3BP4, RP5-1059H15.1, AC018735.1, CPHL1P, AC096579.13, CCDC175, DUXAP8, TRGV1, RP11-643G16.4, HMGN2P15, DPPA2P4, CHIA, AC010731.4, TP53TG3, IFNG, RHOXF1P1, CKS1BP7, ACKR5,
RP11-131M6.1, OR10Y1P, RP11-23J9.6, ENO4, NLRP11, LINC00431, DRC11L, ANKRD20A9P, RP5-1065J22.4, RP11-211N8.3, TMPRSS11BNL, CFAP47, RP11-690I21.3, RP11-618P13.1, C5orf67, RP3-370M22.8, ZNF705A, LY6D, PA2G4P4, HOXA7, RP11-466F5.6, RP11-6L6.2, AQP2, NBEAP1, SFTA3,
ACMSD, AC000095.12, FXYD2, RBM8B, SCGB1A1, BMS1P21, PARP4P3, TSSK2, BLNK, RP11-65B7.2, RP11-274B21.5, RP11-576N17.3, RP3-511B24.5, EEF1DP2, NBEAP3, RP13-210D15.4, RP11-145E5.5, UGT2B7, AC130709.1, SPDYE18, PTMAP4, RPL23AP64, RP11-73B2.6, RP11-58C22.1, CATSPERZ,
IL36RN, KRT89P, AP002884.2, ZNF839P1, AC005752.10, NR2E3, DPYS, TMEM238L, FAM187B2P, RP11-77K12.7, BPI, PFN1P3, AMY1B, CPO, TMED6, ALDH3B2, CTC-295J13.3, FAM3D, RP11-495P10.10, RP3-369A17.2, RP11-402G3.3, AGAP13P, ZBTB32, OR2A1, CYP2G1P,
KRT6B, HLA-DQB2, RP11-834C11.7, AC009120.3, GLUD1P6, RP5-1173I20.1, NYAP2, F11, ASCL5, BMS1P12, GPR79P, AC006116.20, RP11-403P17.5, SAPCD1, RP11-204M4.2, DEFB109D, KRT18P12, KRT6C, AC138028.1, SMIM35, CH17-478G19.2, OR8T1P, SNX18P26, CFAP99, RP11-848G14.2,
MT1DP, ULK4P1, TEX21P, ACSM5P1, AC131097.4, AC073135.8, CICP6, GJC3, BAGE2, RP11-265D19.6, RNASE3, RP11-551L14.8, PLGLB2, AC144568.4, RP11-347H15.5, OR6U2P, SLC9C2, FAM91A3P, GOLGA8M, PPP1R42, RSU1P3, DEFB109B, MRPL35P2, PFN1P6, RP11-84A14.6,
ST3GAL1P1, AC090958.5, RP11-295P9.13, LRRC37A11P, RP4-614O4.11, RP11-128B16.5, PRSS51, RP11-403I13.4, ENPP7P4, GPAA1P1, RP11-382B18.5, RPS4XP16, TAS2R12P, WEE2, NUPR2, PFN1P4, INHCAP, RP11-885B4.2, SUGT1P3, RBBP4P2, ADAM20P1, MKRN3, RP11-402G3.5, PPIEL, DFFBP1,
BMS1P22, PPP1R2P10, RP11-1221G12.2, SMURF2P1, RPL23AP58, CTD-2285G11.1, FAM238A, PLA2G4E, RPL23AP51, ANKRD18DP, UMOD, RP11-346M5.1, RP11-141C7.5, RP11-182J1.14, PKD1L3, YTHDF3, RP11-346J10.2, OR4B2P, RPL7P42, SAA4, DMBT1, GHRL, TEX12, RP11-10K17.3, DNAAF4

Transcription factor: HOXA6 (homeobox A6)
